# PMC8917736-13018 2022 3059 MOESM2 ESM.xlsx-down-regulated mRNAs-Unnamed 23

Organism: Homo sapiens
Source: Enrichr library Rummagene signatures
Set type: gene sets mined from supplementary tables of open-access papers
Resource: https://rummagene.com/

Labelled down (537):
CD8A, KCND3, ABRACL, TAF1B, TBC1D1, SLFN13, DAPK2, MYCT1, TNFRSF10B, IL4I1, CACNA1H, MX2, XPC, SF3B2, AKR1C2, PPP1R3D, TXNL4B, SAT1, PTPRG, TSPEAR, NOL6, TJP2, TGM4, PDCD6IP, TUSC3,
MYSM1, OSBPL8, H4C12, ZMYND10, ATF6B, CARMIL3, MTERF1, NUTM2E, S1PR1, OSTM1, TNKS2, PITPNM3, CHRDL1, FCGR3A, SIGIRR, POLR2I, NOP10, ZMAT5, ZNF740, VSIG4, H4C5, PGA4, PLCXD2, GBP2, MYLK4,
PTTG1IP, SHC2, SLC22A10, SLC26A11, BFSP2, CASP1, GCLC, NUTM2B, SLFN12, MRAP2, ACVR1B, PLK2, TGOLN2, TMEM163, ALKBH7, C1QA, SLAMF6, THBS3, TMEM196, AAAS, GREM1, LRRFIP2, CLIP3, LYZ, FBXO6,
FBP2, PLD6, NUTM2G, INSYN2B, WNT5B, SLC45A1, FYRD1, AIF1, MGME1, H4C3, PATE4, CDCP1, DDX49, UCHL1, TRHDE, DISP2, NNMT, RASD1, NUTM2A, IDO2, APOBR, PHKG1, PATL1, MTHFS, APOA1,
H4C14, CNTLN, IL17RC, APOE, FSCN1, SLC30A8, ZNF445, SH3GLB2, PRMT2, CLU, CXCL12, NOL8, GRM4, H2AC18, TRPC6, MAGI1, ZNF566, TCEA2, ADHFE1, ARHGEF10, RNF121, H4C6, INHBE, SERPINB3, GFAP,
HRNR, INHBB, TRPV6, VBP1, CCNF, IGLON5, TTC36, HRCT1, CTSS, DRG2, GPR45, ROBO3, WNK4, RPS4X, GATA1, SUGP1, SYTL3, GAS2, TNFRSF10A, ALDH5A1, ERBIN, DCUN1D1, SEC14L3, H4C16, H1-3,
RAB3B, HNRNPA1L3, DERL2, H4C8, CRELD1, PPP1R1B, FZD1, ZNF407, MS4A2, MRPL48, C1QB, RAB11FIP1, ISLR2, CROT, TTC21A, BCR, CACNA1D, RARRES2, ODAD1, SYNGAP1, LGI2, SLC4A9, ING3, RILP, ATF7,
WNT5A, MRGPRF, CADPS, TMEM232, NUTM2D, AKR1C4, H3C15, FBXL14, KCNC3, M1AP, CD248, ST6GAL1, FMO3, GSDMD, H3C13, SREBF1, MPEG1, RASIP1, NLRX1, INTS5, YRDC, ADRA1D, ATP1B2, ASIC3, STRA6,
RAB43, STX18, NGEF, FCGR3B, TTC33, GPR26, SLC22A25, LEMD3, MMP3, COX19, FBLN7, BACH1, TRANK1, POU2F1, TNFRSF10C, SCN8A, CPNE6, SLFN12L, KCNIP1, TAF1D, NIPSNAP1, ZSCAN20, GADD45G, CDKN1C, H4C13,
SNRK, UQCC5, H4C11, LIPE, BRD9, SLC46A1, ATP10D, CSNK1D, APOLD1, FOXK1, MMEL1, H4C9, SLFN11, PCNT, RIPOR2, NTM, ADGRF5, CHEK1, IRAK2, ATOX1, H2AC4, KRT8, SRPX, EZH1, FRG2,
STAC, OR2B2, NCAM1, PDZD4, APOB, HMGN1, ZNF281, LBH, PHOSPHO1, REXO2, SEPTIN4, NTRK3, H2AX, CEP76, TPH1, PHLDB1, GBP5, CCDC85B, TUFT1, PPARG, ITGAE, STOML1, TMEM158, SEC23IP, SUCO,
KRT5, IGF2BP1, TSR2, LIMD1, GPRIN3, ANPEP, CDH13, ATP13A2, TLR5, PIN4, KCNN1, ZMYND19, TMED6, NUP43, CLN3, FTCD, RHOT2, HAS2, ENPP4, TUSC1, DAPK1, SNX13, OSBPL2, RAB15, ZWILCH,
SFMBT2, SCARF1, HMBOX1, DACT1, ITGB2, MVB12B, POU5F1, THEM5, PIGL, AKR1C3, TAF1A, TNFRSF10D, PGA5, MMP13, FRG2C, HNRNPA1, PAM16, KIFC1, TXNRD2, COL6A3, CBS, RBM15, H4C15, SNORC, BCL3,
BCAM, MIDN, FRG2B, SACK1D, SYT11, TATDN2, CCDC141, SLC22A3, ACRV1, PATE1, KIF21B, PIMREG, AQP9, PLAAT3, KBTBD3, PDGFRA, GBP3, GNG13, ENTPD8, KCNH1, YY1AP1, PRSS56, SLC16A2, SKI, PARPBP,
H2AC8, CLP1, SPP1, CROCC, MAMDC4, COL7A1, AVPR2, GDF5, ATP10B, SLC22A9, RAB11FIP3, DHX34, PDCD1, H4C1, U2AF1, H2AC19, PROB1, IGDCC4, EPS8L1, SPATA46, PKNOX2, TMEM51, B3GNT5, UBE3B, TDRD7,
ISLR, UBA7, PGA3, VPS9D1, CHKA, TMEM134, EMP2, GNGT1, MAP3K9, ACOXL, NTMT1, GLYCTK, FANCD2OS, FAM216B, SLC43A2, GCDH, HNRNPA1L2, SLC46A2, PLCB2, JAK3, CSF1, CAV1, H1-5, ELP5, WBP4,
DTX3, SMCO4, TMEM223, GPR132, RIMS1, ROM1, MCTS1, OAS2, TMEM216, SLC2A5, STRIP2, HEPACAM, TBC1D2, FCGBP, EXTL3, CCDC25, STC1, BEND6, CCDC71, CLEC5A, PTCH1, TRMU, PATZ1, SLC38A5, GIMAP1,
RFX7, PRKAG1, SERPING1, SNX20, DYNC2H1, SYNGR2, ANGPTL8, ARHGEF7, EID2B, THY1, SERPINB4, CLDN7, PWP2, CD14, CHAF1B, RTP3, DRD5, PHGR1, BLMH, CNGA1, H2BC5, ECHDC2, ASPM, FAM107A, ARHGDIG,
UBASH3B, SMOX, PSMB5, COX11, CLMP, MTSS1, CCDC88B, FBLN2, MYRF, BGN, CPQ, H4C4, TMCC2, VPS53, POU5F1B, H4C2, PRSS50, FAT3, STK32A, FEN1, N4BP2, CYYR1, EPS8L3, SBK1, PGR,
ITGB6, HES1, POLQ, ADM, MPRIP, SLC41A1, CD84, MX1, SLC27A6, HACL1, AKR1C1, HLCS, SEMA5A, CAV3, RAPGEF2, FRMD5, GDNF, RNF167, ZMYM1, GON4L, KCNS3, TENM4, NDRG4, FLI1, HEPHL1,
MMP9, RASL10B, FBXO5, MDN1, ARMC8, ATM, KIRREL3, PPP1R8, CXCL17, UBA3, GBP1, SDS, KIF6, LRSAM1, CLEC1B, AHNAK, CBR1, RTBDN, ETNK1, TNFAIP3, ZNF202, UQCC1, SLC25A33, SLC24A5, IGFBP6,
RAD18, CARD9, EMC4, FOXO6, LRRC8E, NUTM2F, MAP6, NAGPA, ROBO4, ZNF12, PELP1, H3C14

Study: PMC8917736
